negative regulation of G1/S transition of mitotic cell cycle
Schizosaccharomyces pombe, Gene Ontology annotations

Any signaling pathway that decreases or inhibits the activity of a cell cycle cyclin-dependent protein kinase to modulate the switch from G1 phase to S phase of the mitotic cell cycle.

Identifier: GO:2000134
Parent terms: is a negative regulation of mitotic cell cycle phase transition; is a negative regulation of cell cycle G1/S phase transition; is a regulation of G1/S transition of mitotic cell cycle
Regulates: negatively regulates G1/S transition of mitotic cell cycle
Child terms with annotated genes: mitotic G1 cell size control checkpoint signaling (5); mitotic G1/S transition checkpoint signaling (2)
Aspect: biological process
Evidence codes: IGI genetic interaction; IMP mutant phenotype

Genes annotated directly (6):
- lkh1 (dual-specificity): involved in, IMP PMID:23376070
- pas1 (cyclin Pas1): involved in, IMP PMID:16115814
- rum1 (CDK inhibitor Rum1): involved in, IGI with cdc2 PMID:7593289; IMP (happens during mitotic G1 phase) PMID:8521500; IMP PMID:8598285; IMP (happens during mitotic G1 phase) PMID:9430640
- srw1 (substrate-specific mitotic G1 APC coactivator Srw1/Ste9): involved in, IGI with wee1 PMID:9571240
- tsc1 (Rheb GAP, hamartin Tsc1): involved in, IMP PMID:16115814
- tsc2 (Rheb GAP, tuberin Tsc2): involved in, IMP PMID:16115814

Further genes annotated to more specific terms (5):
cdc2 cig2 gcn1 gcn2 par1
